Organism: Homo sapiens
Source: Harmonizome dataset GO Molecular Function Annotations 2023
Set type: molecular function
Association: gene-molecular function associations from curated gene annotations
Measurement: association by literature curation

Genes (31):
- AHR (aryl hydrocarbon receptor)
- AKR1B1 (aldo-keto reductase family 1 member B)
- BCL10 (BCL10 immune signaling adaptor)
- DR1 (down-regulator of transcription 1)
- DRAP1 (DR1 associated protein 1)
- ESR1 (estrogen receptor 1)
- FOXF2 (forkhead box F2)
- GTF2A1 (general transcription factor IIA subunit 1)
- GTF2A2 (general transcription factor IIA subunit 2)
- GTF2B (general transcription factor IIB)
- GTF2F1 (general transcription factor IIF subunit 1)
- HHEX (hematopoietically expressed homeobox)
- HSF1 (heat shock transcription factor 1)
- JUN (Jun proto-oncogene, AP-1 transcription factor subunit)
- PSMC5 (proteasome 26S subunit, ATPase 5)
- RELA (RELA proto-oncogene, NF-kB subunit)
- RUVBL1 (RuvB like AAA ATPase 1)
- RUVBL2 (RuvB like AAA ATPase 2)
- TAF1 (TATA-box binding protein associated factor 1)
- TAF11 (TATA-box binding protein associated factor 11)
- TAF12 (TATA-box binding protein associated factor 12)
- TAF13 (TATA-box binding protein associated factor 13)
- TAF1B (TATA-box binding protein associated factor, RNA polymerase I subunit B)
- TAF1L (TATA-box binding protein associated factor 1 like)
- TBP (TATA-box binding protein)
- THAP7 (THAP domain containing 7)
- THRA (thyroid hormone receptor alpha)
- TP53 (tumor protein p53)
- YEATS2 (YEATS domain containing 2)
- ZBTB43 (zinc finger and BTB domain containing 43)
- ZFP36L2 (ZFP36 like 2 zinc finger CCCH-type)

Gene list: general transcription initiation factor binding
Link: http://amigo.geneontology.org/amigo/term/GO:0140296
